Phenotype: abnormal extrinsic tongue muscle morphology
Species: Mus musculus
Database: Mouse Genome Informatics, Mammalian Phenotype annotations of single-gene genotypes
Description: any structural anomaly of any of the four paired muscles that originate outside of and insert into the tongue and act to alter the position of the tongue, allowing for protrusion, retraction, and side-to-side movement; these muscles include the genioglossus, the hyoglossus (often including the chondroglossus), the styloglossus, and the palatoglossus
Identifier: MP:0030209
Synonyms: abnormal extrinsic lingual muscle morphology
Parent terms: is a abnormal tongue muscle morphology
Child terms with annotated genes: abnormal genioglossus muscle morphology (2); abnormal styloglossus muscle morphology (1)

Genes whose perturbation gives this phenotype (1):
- Gsc (goosecoid homeobox): Gsc<tm1Bhr>/Gsc<tm1Bhr> PMID:7555726

Further genes annotated to more specific terms (2):
Hoxa2, Six1
